Organism: Escherichia coli K-12
Source: Gene Ontology annotations
Aspect: molecular function
Evidence codes: IBA biological aspect of ancestor; IDA direct assay; IEA electronic annotation

Genes annotated directly (1):
- pncB: enables, IDA PMID:13717628; IEA; IBA

GO term: nicotinate phosphoribosyltransferase activity
Catalysis of the reaction: nicotinate + 5-phospho-alpha-D-ribose 1-diphosphate + ATP + H2O = nicotinate beta-D-ribonucleotide + ADP + phosphate + diphosphate.
Identifier: GO:0004516
Parent terms: is a ligase activity, forming carbon-nitrogen bonds
